respiratory growth: decreased
Nakaseomyces glabratus CBS 138, Candida Genome Database phenotype annotations

Growth while utilizing a nonfermentable carbon source.

Genes whose perturbation gives this phenotype (2):
- VPS15 (ubiquitin-binding serine/threonine protein kinase VPS15): null, haploid, classical genetics, enlarged vacuoles PMID:25223215
- VPS34 (phosphatidylinositol 3-kinase VPS34): null, haploid, classical genetics, enlarged vacuoles PMID:25223215
